TGF-beta super family signaling pathway canonical
Homo sapiens, INOH, ConsensusPathDB

Genes (115):
ACVR1, ACVR1B, ACVR2A, ACVR2B, ACVRL1, AMHR2, BMP10, BMP15, BMP2, BMP3, BMP4, BMP5, BMP6, BMP7, BMP8B, BMPR1A, BMPR1B, BMPR2, CREBBP, EP300, GDF10, GDF11, GDF2, GDF3, GDF5,
GDF6, GDF7, GDF9, HDAC1, HDAC2, HDAC3, HDAC4, HDAC5, HDAC6, HDAC7, HDAC8, HDAC9, INHA, INHBA, INHBB, INHBC, INHBE, MAML1, MAML2, MAML3, MAPK1, MAPK10, MAPK11, MAPK12, MAPK13,
MAPK14, MAPK3, MAPK7, MAPK8, MAPK9, MSTN, NODAL, PSMA1, PSMA2, PSMA3, PSMA4, PSMA5, PSMA6, PSMA7, PSMB1, PSMB10, PSMB2, PSMB3, PSMB4, PSMB5, PSMB6, PSMB7, PSMB8, PSMB9, PSMC1,
PSMC2, PSMC3, PSMC4, PSMC5, PSMD1, PSMD10, PSMD11, PSMD12, PSMD13, PSMD2, PSMD3, PSMD4, PSMD5, PSMD6, PSMD7, PSMD8, PSMD9, SKI, SKIL, SMAD1, SMAD2, SMAD3, SMAD4, SMAD5, SMAD6,
SMAD7, SMAD9, SMARCA4, SMURF1, SMURF2, TGFB1, TGFB2, TGFB3, TGFBR1, TGFBR2, TLE1, TLE2, TLE3, TLE4, WT1
